# cellular_component

Organism: Danio rerio
Source: Gene Ontology annotations
Aspect: cellular component
Further genes annotated only to more specific terms: 12995
Evidence codes: ND no data

A location, relative to cellular compartments and structures, occupied by a macromolecular machine. There are three types of cellular components described in the gene ontology: (1) the cellular anatomical entity where a gene product carries out a molecular function (e.g., plasma membrane, cytoskeleton) or membrane-enclosed compartments (e.g., mitochondrion); (2) virion components, where viral proteins act, and (3) the stable macromolecular complexes of which gene product are parts (e.g., the clathrin complex).

Genes annotated directly: is active in, ND (545):
abcf2b, abhd10b, abhd18, abhd8a, accs, acss1, actmap, actn4, adprm, agfg1b, aldh16a1, allc, and4, angel2, ankdd1a, ankef1b, ankrd12, ankrd16, ankrd29, ankrd31, ankrd45, ankrd49, ankrd50, ankrd52a, anks4b,
apoltp, ark2n, arr3a, arsa, asap2b, aspdh, aspg, atxn7l2a, atxn7l2b, bcl7a, bcl7ba, bcl7bb, bco1l, bicd2a, bicdl2, blvrb, bsdc1, btf3l4, c1qtnf4, ca10a, ca8, cabcoco1, cabp2a, cant1b, capslb,
cbln1, ccdc149a, ccdc149b, ccdc170, ccdc187, ccdc22, ccdc24, ccdc28a, ccdc34, ccdc43, ccdc62, ccdc87, ccdc9, cd2ap, cdca3, cdpf1, cdr2l, cenatac, cep112, cep170ab, cercam, cfhl1, chchd7, chka, chtopa,
chtopb, cimip2b, cinp, clasrp, clk4b, clxn, commd4, cpdp, crdh, crestin, cryabb, cryba1a, cryba1l1, crybg1a, crygm2d1, crygm2d15, crygm2d16, crygm2d18, crygm2d2, crygm2d6, crygn1, crygn2, crygs1, csad, cstpp1,
ctdspl2a, ctdspla, ctdsplb, cuedc1a, cyb5d1, dcph1, dcxr, desi1b, dexi, dhrs11a, dhrs11b.1, dhrs11b.2, dnaaf10, dnajb9b, dnajc5ab, dohh, dok4, dpcd, dph5, dph6, drc12, dus1l, dynlt5, eeig1b, eeig2a,
efcab10, efcab11, eif2ak1, endou2, enosf1, erich3, f13a1a.1, fahd2a, faimb, fam107b, fam114a1, fam131aa, fam131ab, fam131c, fam133b, fam135a, fam149b1, fam167ab, fam168a, fam177a1b, fam184aa, fam193a, fam199x, fam219aa, fam221a,
fam222aa, fam78ab, fanci, fastkd1, fastkd3, fbxo16, fbxo3, fbxo7, fdx1, fhad1, fhdc1, fhdc3, fhip2a, fhip2b, filip1l, firrm, fpgt, fra10ac1, fsip1, ftcdnl1, ftr81, gab1, gad2, gad3, gdap2,
gfus.3, gid4, gigyf1a, gigyf2, gimap, git2b, glod5, gmppaa, gmppab, gmppb, gne, gpank1, gpatch4, gpt, gpt2, grk4, gsta.2, gulp1b, hapstr1a, hapstr1b, hddc3, hdhd2, hdhd3, hdip1, heatr6,
hint3, hmgcs1, hmox1b, ier5l, ifi44c2, ifrd2, im:6904045, im:6906574, im:7136398, im:7139070, im:7140050, im:7140096, im:7141374, im:7147916, im:7152121, im:7152348, im:7152855, im:7153199, im:7157749, im:7160088, im:7160358, ints15, ipcef1, iqck, itih3b.2,
josd2, kaznb, kcnip1b, kiaa0232, kiaa0930, klhdc2, krcp, larp4b, limd1b, lmo4la, lnx2b, lrrc30a, lrrc57, lrrc58b, lsm12a, lsm12b, luzp1, lyrm5b, lyrm9, lysmd2, lzic, m1ap, map3k5, mb, mcoln3b,
mdfi, mettl13, mettl25b, mettl26, mettl9, mitd1, mn1b, mnmip1, mob2a, mob2b, mocos, morn2, morn5, mpg, mpp2a, mpped2, mpped2a, mrpl49, msrb1b, mtmr10, mtmr4, mtmr7b, mylk5, mylpfb, nagk,
nanp, natd1, naxd, ncaldb, ncoa4, ncoa5, nek7, nemf, nkapd1, notum1b, npsn, nptx1l, nptxra, nptxrb, nt5c2b, nub1, nudt18, nudt19, nudt8, nuggc.1, ogfod2, olah, osgn1, otud5a, otud5b,
otud6b, ovch1, pabir2, pals2a, parp12b, pbk, pcyt1bb, pdcd6ip, pdzd4, phactr3b, phgdh, phospho1, phyhd1, pip5k1aa, pip5k1ba, pip5k1bb, pkdc, plac8.2, plekhs1.1, pnhd, poc1a, pon3.1, ponzr2, ponzr3, ponzr4,
ppp1r13l, ppp1r26, ppp1r27b, ppp1r35, ppp1r37, ppp2cab, prickle2a, prr12a, prr15la, prr15lb, prr18, prss59, pter, pycr1a, pycr1b, qdprb.2, qdprb.3, qtgal, qtman, rab11fip5b, rabgef1, rai14, rassf10a, rassf4a, rassf6,
rbfa, rbm18, rbm20, rbm33a, rcvrn3, rdh12l, renbp, ribc2, ripk4, ripor3, rlig1, rpap3, rpp14, rsph1, rsph10b, rsrc2, rsrp1, rtkn2, rundc3b, rwdd4, s100z, sack1fb, sack1gb, samsn1b, sat2b,
saxo3, sbf1, scly, secisbp2l, sfswap, sh3d19, shcbp1, shdb, si:ch211-11n16.2, si:ch211-139n6.3, si:ch211-151m7.3, si:ch211-159e12.5, si:ch211-197n1.2, si:ch211-244b2.4, si:ch211-250c4.3, si:ch211-250g4.3, si:ch211-266c8.2, si:ch211-274p24.2, si:ch211-51e12.7, si:ch73-43g23.1, si:ch73-7i4.2, si:dkey-127k13.1, si:dkey-16j16.4, si:dkey-184a18.5, si:dkey-241l7.4,
si:dkey-251i10.2, si:dkey-86e18.1, si:dkey-90l23.2, siae, sike1, siva1, sla2b, slx4ip, snx22, soul3, sowahcb, spra, srek1ip1, srm, ssuh2.3, ssuh2.4, stap2a, stap2b, stpg2, sugct, susd2, szrd1, tagln, tasor2, tat,
tdo2b, thap3, thumpd1, tiparp, tma7, tmem268, tpgs1, traf3ip2a, trmo, trmt2b, trpt1, tsc22d3, tsen15, tsga10, tssc4, ttc1, ttc22, ttc27, ttc33, ttc36, ttc38, ttc39c, ttc4, ttc5, txlnbb,
txlng, tyw5, ubald2, ubash3bb, ubfd1, ubtd1a, ubtd1b, ubxn7, uevld, vps9d1, vsnl1b, wacb, wapla, wdr38, wdr48a, wdr54, ypel1, ywhaz, zc2hc1a, zfand6, zgc:101716, zgc:103625, zgc:109913, zgc:110006, zgc:111868,
zgc:112146, zgc:112163, zgc:112255, zgc:112416, zgc:112964, zgc:113364, zgc:113423, zgc:113426, zgc:113516, zgc:122993, zgc:123010, zgc:123060, zgc:123284, zgc:136864, zgc:152652, zgc:152863, zgc:152951, zgc:153118, zgc:153142, zgc:153921, zgc:153935, zgc:154055, zgc:158263, zgc:158345, zgc:158403,
zgc:158445, zgc:158464, zgc:158868, zgc:162509, zgc:162611, zgc:162707, zgc:162816, zgc:162872, zgc:162928, zgc:163098, zgc:171474, zgc:171592, zgc:171750, zgc:171977, zgc:172143, zgc:173770, zgc:173837, zgc:174931, zgc:174945, zgc:175135, zgc:175136, zgc:193807, zgc:194007, zgc:194443, zgc:194930,
zgc:195282, zgc:55781, zgc:56106, zgc:56556, zgc:63882, zgc:64106, zgc:65873, zgc:66433, zgc:66447, zgc:66484, zgc:77056, zgc:77058, zgc:77739, zgc:92140, zgc:92161, zgc:92429, zgc:92827, znf628, znhit2, zpax1

Identifier: GO:0005575
Synonyms: cell or subcellular entity; cellular component
Child terms with annotated genes: protein-containing complex (2465); cellular anatomical structure (13091)
